Set: MG(16:0/0:0/0:0)
Species: Homo sapiens
Database: Harmonizome dataset HMDB Metabolites of Enzymes
Link: http://www.hmdb.ca/metabolites/HMDB11564
Set type: metabolite
Association: protein-metabolite associations by manual literature curation
Measurement: association by literature curation

Genes (8):
MGLL, MOGAT3, ENPP6, MOGAT1, MOGAT2, AGK, LIPE, ACP6
